Gene set: PMC4856261 F6
Species: Homo sapiens
Database: Enrichr library PFOCR Pathways 2023
Study: PMC4856261
Set type: genes read from a pathway figure of a published paper
Resource: https://pfocr.wikipathways.org/

Genes (25):
CARD11 CD40 EGF FADD HDAC1 HDAC2 LCK MYD88 NFKB2 NGF PLCG2 RELA RELB TAB1 TAB2 TAB3 TANK TIRAP TNFAIP3 TNIP1 TRADD TRAF2 TRAF6 UBE2V1 ZAP70
